# tear secretion

Organism: Mus musculus
Source: Gene Ontology annotations
Aspect: biological process
Evidence codes: IEA electronic annotation; IMP mutant phenotype; ISO sequence orthology

The regulated release of the aqueous layer of the tear film from the lacrimal glands. Tears are the liquid product of a process of lacrimation to clean and lubricate the eyes. Tear fluid contains water, mucin, lipids, lysozyme, lactoferrin, lipocalin, lacritin, immunoglobulins, glucose, urea, sodium, and potassium.

Genes annotated directly (3):
- Prickle1 (prickle planar cell polarity protein 1): involved in, IMP PMID:33144400
- Cmtm6 (CKLF-like MARVEL transmembrane domain containing 6): acts upstream of or within, IMP PMID:38165704
- Fgf10 (fibroblast growth factor 10): involved in, IEA; ISO

Identifier: GO:0070075
Parent terms: is a body fluid secretion; is a secretion by tissue
